Disease: Waardenburg syndrome type 4B
Species: Xenopus tropicalis
Database: Alliance of Genome Resources disease annotations
Description: A Waardenburg syndrome characterized by pigmentary abnormalities of the hair, skin, and eyes, congenital sensorineural hearing loss, and Hirschsprung disease that has material basis in homozygous and heterozygous mutation in the EDN3 gene on chromosome 20q13.
Identifier: DOID:0110954
Synonyms: Waardenburg syndrome type IVB; Waardenburg syndrome with Hirschsprung disease type 4B; WS4B
Parent terms: is a Waardenburg Syndrome Type 4
Evidence codes: IEA electronic annotation

Associated genes (1):
- edn3 (endothelin-3): implicated via orthology, IEA based on EDN3 (Hsa); IEA based on Edn3 (Mmu)
